Gene list: il11
Organism: Homo sapiens
Source: Harmonizome dataset GeneRIF Biological Term Annotations
Set type: biological term
Association: gene-biological term associations from literature-supported statements describing functions of genes
Measurement: association by literature curation
Interacting selectively and non-covalently with the interleukin-11 receptor. (Gene Ontology, GO_0005142)

Genes (54):
- ADORA1 (adenosine A1 receptor)
- AKT1 (AKT serine/threonine kinase 1)
- ATF1 (activating transcription factor 1)
- BIRC5 (baculoviral IAP repeat containing 5)
- BMP2 (bone morphogenetic protein 2)
- CCN2 (cellular communication network factor 2)
- CREB1 (cAMP responsive element binding protein 1)
- CSPG4 (chondroitin sulfate proteoglycan 4)
- CXCL12 (C-X-C motif chemokine ligand 12)
- EDNRA (endothelin receptor type A)
- FOSB (FosB proto-oncogene, AP-1 transcription factor subunit)
- GATA3 (GATA binding protein 3)
- HGF (hepatocyte growth factor)
- HMGB1 (high mobility group box 1)
- HSPA5 (heat shock protein family A (Hsp70) member 5)
- ICAM1 (intercellular adhesion molecule 1)
- ID2 (inhibitor of DNA binding 2)
- IFNG (interferon gamma)
- IGF1 (insulin like growth factor 1)
- IL10 (interleukin 10)
- IL11 (interleukin 11)
- IL11RA (interleukin 11 receptor subunit alpha)
- IL13 (interleukin 13)
- IL18 (interleukin 18)
- IL1B (interleukin 1 beta)
- IL2 (interleukin 2)
- IL6 (interleukin 6)
- IL6ST (interleukin 6 cytokine family signal transducer)
- IRF1 (interferon regulatory factor 1)
- JAK1 (Janus kinase 1)
- JAK2 (Janus kinase 2)
- JUN (Jun proto-oncogene, AP-1 transcription factor subunit)
- KITLG (KIT ligand)
- LIF (LIF interleukin 6 family cytokine)
- MMP13 (matrix metallopeptidase 13)
- PDIA3 (protein disulfide isomerase family A member 3)
- PIK3CA (phosphatidylinositol-4,5-bisphosphate 3-kinase catalytic subunit alpha)
- PRKACA (protein kinase cAMP-activated catalytic subunit alpha)
- PROK1 (prokineticin 1)
- PROKR1 (prokineticin receptor 1)
- PTGFR (prostaglandin F receptor)
- RCAN1 (regulator of calcineurin 1)
- RPS6KA5 (ribosomal protein S6 kinase A5)
- SELE (selectin E)
- SH2B3 (SH2B adaptor protein 3)
- SOCS3 (suppressor of cytokine signaling 3)
- STAT3 (signal transducer and activator of transcription 3)
- TBX21 (T-box transcription factor 21)
- TGFB1 (transforming growth factor beta 1)
- TNF (tumor necrosis factor)
- TNFRSF11A (TNF receptor superfamily member 11a)
- TNFRSF11B (TNF receptor superfamily member 11b)
- TNFSF11 (TNF superfamily member 11)
- VCAN (versican)
